Gene group: RISC loading complex subunits
Species: Homo sapiens
Database: HGNC gene groups
Description: The RNA-induced silencing complex, or RISC, is a multiprotein complex, specifically a ribonucleoprotein, which functions in gene silencing via a variety of pathways at the transcriptional and translational levels. Using single-stranded RNA (ssRNA) fragments, such as microRNA (miRNA), or double-stranded small interfering RNA (siRNA), the complex functions as a key tool in gene regulation. The single strand of RNA acts as a template for RISC to recognize complementary messenger RNA (mRNA) transcript. Once found, one of the proteins in RISC, Argonaute, activates and cleaves the mRNA. This process is called RNA interference (RNAi) and it is found in many eukaryotes; it is a key process in defense against viral infections, as it is triggered by the presence of double-stranded RNA (dsRNA). References: PMID:18178619, PMID:19820710, PMID:21520169, PMID:23550157.
Identifier: HGNC group 1776

Members (8):
PRKRA, TARBP2, AGO4, SND1, AGO1, AGO3, AGO2, DICER1
